HP_TUBE_FEEDING
Homo sapiens, MSigDB 2026.2.Hs, Human Phenotype Ontology

Tube feeding. Feeding problem necessitating food and nutrient delivery via a tube. [PMID:25874832, PMID:28044031]

Exact source: HP:0033454

Members (245):
AASS ABCD1 ACSF3 ACTA1 ADNP AFF4 AFG2A AHDC1 ALG12 ALG2 ALS2 ANAPC1 ASPA ASXL3 ATP13A2 B3GALT6 BLM BORCS8 BRAF BSND C2CD3 CAMLG CARS2 CDC42BPB CDKL5
CDON CLCN6 CLCNKA CLCNKB CLN8 CLPB CLTCL1 COG5 COL2A1 COL4A5 COL4A6 COL7A1 COX18 COX8A CREBBP CRELD1 CRIPTO CTCF DALRD3 DAND5 DCHS1 DEGS1 DHRS3 DHRSX DISP1
DLK1 DLL1 DNM1 DNM1L DOT1L DPM1 DPM2 DTYMK DYRK1A EDEM3 EHMT1 EIF4A2 EN1 EP300 EPG5 EPM2A EPRS1 ERLIN1 FAT4 FBP2 FBXO11 FDFT1 FDXR FGF4 FGF8
FGFR1 FOXH1 FOXP2 FOXP3 FUS GALC GAS1 GFM2 GLI2 GNB2 GNE GNPTAB GNS GPT2 GRIN1 GRM7 GTF3C3 HACD1 HECW2 HERC2 HNRNPK IDH1 IKZF2 ITCH ITGA7
KCNK9 KCNQ5 KDM2B KIAA0753 KLHL40 KNSTRN KRAS KRT14 KRT5 LAMB2 LMNA LONP1 LRPPRC MAGEL2 MAP2K1 MAP2K2 MAP3K20 MECP2 MEG3 MFF MGAT2 MKRN3 MOGS MPDU1 MT-TE
MTM1 MTRFR MYL1 MYL2 MYO1H NAA10 NACC1 NEXN NHLRC1 NODAL NONO NPAP1 NRCAM NSD1 NSUN2 OFD1 PACS1 PDE10A PDHA1 PGAP1 PGAP2 PGAP3 PIGL PIGO PIGT
PIGU PIGV PIGW PIGY PIK3CD PLCH1 PLP1 PNPT1 POLR1A PPP2R1A PRPS1 PSAP PSAT1 PSMC1 PTCD3 PTCH1 PTPN23 PUF60 PWAR1 PWRN1 RALGAPA1 RAPSN RBMX RBSN RECQL4
RFC4 RNF13 RNU2-2 RNU4-2 RTL1 SATB2 SCN1A SCN3A SCN4A SELENON SEPSECS SETBP1 SHH SIGMAR1 SIM1 SIX3 SLC1A4 SLC35A2 SLC5A6 SMC1A SNF8 SNORD115-1 SNORD116-1 SNRPN SON
SORD SPG11 SPOP SPOUT1 SPTBN4 SPTLC1 SPTLC2 SRCAP STAG2 STIL SYNE1 TAFAZZIN TARDBP TBCK TCEAL1 TFG TGIF1 TOM1 TOR1A TP63 TPM2 TPM3 TRAPPC12 TRIO TRIP4
TRMT2B TRMU TSEN15 TSEN2 TSEN34 TSEN54 TXN2 UBQLN2 UBTF UGDH VPS50 WAC WDR26 WDR83OS WSB2 YARS1 YY1 ZIC2 ZNF462 ZNF699
